Organism: Mus musculus
Source: CellMarker 2.0
Tissue: Blood
Condition: normal

Marker genes (3):
- Cd3e (CD3 antigen, epsilon polypeptide): reported as CD3; experiment (PMID 30357309)
- Cd4 (CD4 antigen): experiment (PMID 30357309)
- Cxcr5 (C-X-C motif chemokine receptor 5): review (PMID 32582197)

Cell type: T helper(Th) cell, Blood
Papers: Pharmacological inhibition of the NLRP3 inflammasome reduces blood pressure, renal damage, and dysfunction in salt-sensitive hypertension. Cardiovascular research 2019 (PMID 30357309) | Revising CX3CR1 Expression on Murine Classical and Non-classical Monocytes. Frontiers in immunology 2020 (PMID 32582197)
